Relations of Homo sapiens SERTAD3 in curated interaction databases, through Pathway Commons

SERTAD3 interacts with AGPAT1 (HPRD) [PMID 15174051]; ANKRD11 (IntAct/BioGRID) [PMID 32296183]; APOA1 (IntAct/BioGRID/HPRD) [PMID 15174051]; APOC1 (HPRD) [PMID 15174051]; APOC3 (HPRD) [PMID 15174051]; BEX2 (IntAct/BioGRID) [PMID 32296183]; BFSP2 (IntAct/BioGRID) [PMID 32296183]; C1QA (HPRD) [PMID 15174051]; C1QC (HPRD) [PMID 15174051]; C1orf216 (IntAct/BioGRID) [PMID 32296183]; CCNC (IntAct/BioGRID) [PMID 32296183]; CENPP (IntAct/BioGRID) [PMID 32296183]; CEP19 (IntAct) [PMID 32296183]; CLU (HPRD) [PMID 15174051]; CNMD (HPRD) [PMID 15174051]; CP (HPRD) [PMID 15174051]; CREBBP (HPRD) [PMID 16098148]; CTNNA3 (IntAct) [PMID 32296183]; CTNNAL1 (IntAct/BioGRID) [PMID 32296183]; CTSL (HPRD) [PMID 15174051]; DAXX (IntAct) [PMID 32296183]; DDX39A (BioGRID) [PMID 32393512]; DNTT (HPRD) [PMID 15174051]; DPPA3 (IntAct/BioGRID) [PMID 32296183]; E2F1 (BIND) [PMID 12808131].
SERTAD3 interacts with ENKD1 (IntAct) [PMID 32296183]; FAAP20 (IntAct/BioGRID) [PMID 32296183]; FAM83C (HPRD) [PMID 15174051]; FBXO44 (IntAct/BioGRID) [PMID 25416956]; FCHSD2 (IntAct/BioGRID) [PMID 32296183]; FGA (HPRD) [PMID 15174051]; FN1 (HPRD) [PMID 15174051]; GTPBP3 (IntAct/BioGRID) [PMID 32296183]; HEMK1 (IntAct) [PMID 32296183]; HGS (IntAct/BioGRID) [PMID 32296183]; HNF4A (BIND) [PMID 14988562]; IGHA1 (IntAct) [PMID 15174051]; IGKC (HPRD) [PMID 15174051]; IL16 (IntAct/BioGRID) [PMID 32296183]; IMP3 (IntAct/BioGRID) [PMID 32296183]; KANK2 (IntAct/BioGRID) [PMID 32296183]; KLHL42 (IntAct/BioGRID) [PMID 32296183]; KPNA2 (IntAct/BioGRID) [PMID 25416956, 31515488]; KRT1 (HPRD) [PMID 15174051]; KRT16 (HPRD) [PMID 15174051]; KRT9 (HPRD) [PMID 15174051]; MACF1 (HPRD) [PMID 15174051]; MBD3 (IntAct/BioGRID) [PMID 32296183]; MED25 (IntAct/BioGRID) [PMID 32296183]; MOCOS (HPRD) [PMID 15174051].
SERTAD3 interacts with MSGN1 (IntAct/BioGRID) [PMID 32296183]; NDN (IntAct/BioGRID) [PMID 24722188, 26871637]; NLRP1 (HPRD) [PMID 15174051]; NPPB (IntAct/BioGRID) [PMID 32296183]; NUP54 (IntAct) [PMID 32296183]; P4HA3 (IntAct/BioGRID) [PMID 32296183]; PDE4B (HPRD) [PMID 15174051]; PICK1 (IntAct/BioGRID) [PMID 32296183]; PKN1 (IntAct/BioGRID) [PMID 32296183]; POLR3G (HPRD) [PMID 15174051]; PRKAA2 (IntAct/BioGRID) [PMID 32296183]; PTPN5 (HPRD) [PMID 15174051]; QDPR (HPRD) [PMID 15174051]; RABEPK (HPRD) [PMID 15174051]; RPA2 (IntAct/BioGRID/HPRD) [PMID 10982866]; RTP5 (IntAct/BioGRID) [PMID 32296183]; SAFB2 (HPRD) [PMID 15174051]; SETX (HPRD) [PMID 15174051]; SMARCD1 (IntAct/BioGRID) [PMID 32296183]; SNRPB (IntAct/BioGRID) [PMID 32296183]; SPG11 (IntAct/BioGRID) [PMID 25416956]; SRCAP (IntAct) [PMID 32296183]; SUOX (IntAct/BioGRID) [PMID 32296183]; TAF1 (BIND) [PMID 12808131]; TASOR2 (IntAct/BioGRID) [PMID 32296183].
SERTAD3 interacts with TFAP2C (IntAct) [PMID 24835590]; TLE5 (IntAct/BioGRID) [PMID 32296183]; TNPO2 (IntAct/BioGRID) [PMID 32296183]; TNS3 (HPRD) [PMID 15174051]; TPRX1 (IntAct/BioGRID) [PMID 32296183]; TRAPPC6A (IntAct/BioGRID) [PMID 32296183]; TREH (HPRD) [PMID 15174051]; TTR (HPRD) [PMID 15174051]; TUBGCP2 (IntAct) [PMID 32296183]; TXN (IntAct/BioGRID) [PMID 32296183]; TXNDC2 (HPRD) [PMID 15174051]; UBL5 (IntAct/BioGRID) [PMID 32296183]; USHBP1 (IntAct/BioGRID/HPRD) [PMID 16189514, 19060904, 32296183]; ZBTB33 (HPRD) [PMID 15174051]; ZG16B (IntAct) [PMID 32296183]; ZGPAT (IntAct/BioGRID) [PMID 32296183].